GO term: UMP biosynthetic process
Species: Candidozyma auris
Database: Gene Ontology annotations
Description: The chemical reactions and pathways resulting in the formation of UMP, uridine monophosphate.
Identifier: GO:0006222
Synonyms: UMP anabolism; UMP biosynthesis; UMP formation; UMP synthesis
Parent terms: is a pyrimidine ribonucleoside monophosphate biosynthetic process; is a pyrimidine ribonucleotide biosynthetic process; is a UMP metabolic process
Child terms with annotated genes: 'de novo' UMP biosynthetic process (3)
Aspect: biological process
Evidence codes: IEA electronic annotation

Genes annotated directly (1):
- CJI97_002796: acts upstream of or within, IEA

Further genes annotated to more specific terms (3):
- B9J08_002742
- B9J08_003309
- CJI97_003384
